Organism: Homo sapiens
Source: Harmonizome dataset GO Biological Process Annotations 2015
Set type: biological process

Genes (7):
ASPM DCT FGFR1 FGFR2 LEF1 NUMB NUMBL

Gene set: neuroblast division
The process resulting in the physical partitioning and separation of a neuroblast into daughter cells. A neuroblast is any cell that will divide and give rise to a neuron. (Gene Ontology, GO_0055057)
Link: http://amigo.geneontology.org/amigo/term/GO:0055057
